Organism: Homo sapiens
Source: Enrichr library Rummagene signatures
Set type: gene sets mined from supplementary tables of open-access papers
Resource: https://rummagene.com/

Labelled up (290):
ADAMTS13 ADAMTS16 ADCY5 AGTPBP1 AIG1 AK2 AK7 AKAP7 AKR1E2 ALDH8A1 ALPK1 ANK3 ANKRA2 ANKRD45 AOAH APLF ARHGAP22 ARL6 ATF6 ATG10 ATG13 ATP9A AUH BCKDHB BCL10
BRCA2 BRIP1 CABIN1 CACNA1C CACNG8 CALN1 CCDC110 CCDC28A CCDC91 CDH1 CEP44 CETN3 CFAP221 CFAP43 CNTRL COQ8A COX20 CR1 CR1L CSMD2 CSNK1E DCT DDR2 DDX50 DEPTOR
DIPK1A DNAJC27 DNHD1 DNTTIP1 DOT1L DRC9 DRD3 DTWD2 ECT2L EFHD2 EFNA4 ELL ERI1 ERICH6 ESR2 ESYT2 EXPH5 FBXL20 FBXO10 FBXO33 FBXO43 FCHO2 FGD6 FHAD1 FKBP15
FUNDC2 GALK2 GDPGP1 GIPR GNAL GOLGA1 GPR137B GPRC5C GRAMD2B GSE1 GTF2E1 GTPBP1 GUK1 HELB HELZ HERPUD2 HGD HIBADH HIPK3 HIVEP1 HPRT1 HSD17B13 HTRA4 HYAL3 IARS2
IL10RA INHBC INTS13 INTS6L IPCEF1 IQCJ-SCHIP1 IRF2BP2 ITGA1 JMY KANTR KDSR KIF27 KIFAP3 KMT2E LBHD1 LEKR1 LMAN1L LMBRD2 LMLN LPIN2 LRGUK LRRC27 LRRC39 MACO1 MAP3K2
MAPK8 MARCHF8 MARCKS MB21D2 MBNL2 MC1R MEAK7 MEGF6 METTL15 METTL15P1 MFSD8 MIDEAS MNT MOGAT1 MPL MRE11 MSANTD3-TMEFF1 MTHFR MTR MYLK MYO1E NAB2 NBR1 NDUFA5 NEK7
NEMP1 NEURL1 NFKB2 NIBAN1 NINL NLGN1 NR1D1 NR2F2 NT5DC1 OTUD1 OXSM PAIP2B PARP11 PAX5 PCF11 PCMTD1 PDCD4 PDPR PER2 PHACTR2 PHLPP1 PIK3C3 PINK1 PITX3 PIWIL2
PIWIL4 PKD1L2 PLEKHM3 PLS3 PLXNA3 PMS2 PNPLA8 POLI POM121 POM121B POM121C PPP1CB PREP PRX PUS10 R3HCC1L RAD21L1 RADX RARA RB1CC1 RELB RELL1 RHPN2 RHPN2P1 RIC1
RIGI RMDN2 RNF128 RNF145 RNF217 RP1L1 RPS6KA5 RRM2 RSPH3 RSPH9 RSRP1 RUNDC1 RXRB SAXO1 SBF2 SCOC SDHAF3 SEMA3E SEPSECS SH3D19 SHB SIN3A SLC12A6 SLC22A13 SLC25A26
SLC36A4 SLC49A4 SLC6A16 SLC9B1 SMAP1 SMAP2 SNX25 SPDYA SPICE1 SUN1 TAF1 TAF1L TBC1D15 TBCEL TCF12 TDP1 TEC TECTA TESK2 TET2 TFB1M TFDP2 THBS4 THSD1 TMED6
TMEFF1 TMEM121B TMEM144 TMEM164 TMEM243 TMEM269 TMEM64 TMEM87B TNXA TNXB TOP2B TPTEP2-CSNK1E TRAM2 TRIM66 TRIM8 TXK TXNDC16 TXNRD3 UACA UFSP2 ULK1 ULK2 USP28 USP9X VGLL4
VPS26C WASHC3 WBP4 WDR26 WDR41 WIPI1 ZBTB21 ZBTB44 ZC3H6 ZER1 ZNF250 ZNF608 ZNF709 ZSWIM4 ZSWIM6

Gene list: PMC7925689-41467 2021 21687 MOESM5 ESM.xlsx-Novel Hypox UP Genes-Acute resp-Unnamed 1
Study: PMC7925689
